Relations of Homo sapiens PITPNM2 in curated interaction databases, through Pathway Commons

PITPNM2 interacts with CPNE1 (HPRD) [PMID 12522145]; CPNE4 (HPRD) [PMID 12522145]; HNRNPL (BioGRID) [PMID 28611215]; PTK2B (BioGRID/HPRD) [PMID 10022914]; TOP3B (BioGRID) [PMID 35748872]; VAPA (IntAct/BioGRID) [PMID 26496610, 28514442, 33961781]; VAPB (IntAct/BioGRID) [PMID 26186194, 28514442, 33961781]; XPO1 (BioGRID) [PMID 26673895].